Organism: Homo sapiens
Source: Enrichr library Rare Diseases AutoRIF ARCHS4 Predictions
Set type: genes associated with a disease
Resource: https://amp.pharm.mssm.edu/geneshot/

Genes (200):
ARHGEF2, TBC1D8, ISY1-RAB43, TJP3, SUSD6, GSR, STAT6, DTHD1, ZDHHC7, MVP, MFSD6, TMBIM1, SEC16A, GPR107, KHNYN, ATP2C2, MARK2, PLXNC1, TRAPPC10, RNF149, PARP4, UBXN10, DNAI2, MYH9, AKT1,
FOXJ1, SLC45A4, DNAH1, ABHD2, VASP, LASP1, NIBAN1, SSH2, TLN1, WFDC2, LDLRAD1, TAOK2, TM9SF4, LOC102723475, MYH14, RAB5B, RSPH1, C11orf16, GANAB, WDFY3, DNAJC5, CHMP4B, MARF1, SLC22A23, MUC1,
SMCHD1, PTPRJ, CCDC78, ST14, CPD, CIMIP1, PLEKHS1, NHSL3, STX3, OGFRL1, BAIAP2L1, CELSR1, IQGAP1, SORL1, MUC4, C1orf87, IL13RA1, SPG11, F11R, CDHR3, CELF1, FXYD3, CSF2RB, CLMN, SLC44A4,
SLC6A6, KDM5C, DDX17, MINK1, BLTP2, NAMPT, XPO6, KDM2A, DHRS9, RXRA, TM9SF3, NOTCH2, ACTR2, UBE2H, TMT1A, RNF169, SPINT1, UGGT1, LRP11, HTT, CMTM4, PICALM, EHBP1L1, DNM2, ANXA11,
CANT1, MYO9B, ELF3, ERGIC1, TLR4, RRBP1, CCDC17, NBEAL2, ARHGEF11, MS4A8, CEACAM7, SP1, GAK, FAM216B, CTNND1, TSPAN1, ZDHHC5, TECPR2, LRRC46, SLK, SLC39A7, TLR6, WDR26, TMEM131, NOMO2,
CGN, HDLBP, TPPP3, VNN2, ARHGAP27, GAS2L2, CYBB, GNS, TLR1, LRRK2, ZSWIM8, BPIFB1, TLR8, CXCL17, ADAR, UNC93B1, ARFGEF2, ATP11A, B4GALT5, RBM47, MCL1, LIMK2, WDR38, CTSS, TMC4,
TEP1, MOGS, ROPN1L, TEKT1, GBF1, TMEM127, CFAP45, SPATA18, DNAH10, MUC20, CTNNA1, LRP10, MYO5B, CD46, GALNT3, IL17RA, WDTC1, LRRC10B, SMCR8, STEAP4, CYP4B1, CHST15, CIBAR2, ALDH3B1, AQP3,
TGOLN2, CRACDL, NCF2, AHNAK, NADK, MED25, UPF1, SEC14L1, PRKCD, KDM7A, CD164L2, CDC42BPB, ARAP1, SNTN, SCPEP1, PRR15, PBX2, FAM120A, RALGAPB, TRIP12, PLXNB2, SH3BP5L, APLP2, ALCAM, LAMP1

Set: Dent disease 2
